Organism: Homo sapiens
Source: miEAA, NPInter mature

microRNAs (30):
hsa-miR-101-3p, hsa-miR-1264, hsa-miR-128-3p, hsa-miR-138-2-3p, hsa-miR-139-3p, hsa-miR-143-3p, hsa-miR-144-3p, hsa-miR-202-3p, hsa-miR-27a-3p, hsa-miR-27b-3p, hsa-miR-30a-3p, hsa-miR-30b-3p, hsa-miR-30c-1-3p, hsa-miR-30d-3p, hsa-miR-30e-3p, hsa-miR-3122, hsa-miR-3163, hsa-miR-3182, hsa-miR-340-3p, hsa-miR-34c-3p, hsa-miR-34c-5p, hsa-miR-4326, hsa-miR-499a-3p, hsa-miR-511-5p, hsa-miR-545-3p,
hsa-miR-548c-3p, hsa-miR-551b-3p, hsa-miR-582-3p, hsa-miR-618, hsa-miR-924

microRNA set: NOTCH1
